Organism: Homo sapiens
Source: ChIP-Atlas target genes
Method: ChIP-seq peaks within 5 kb of the transcription start site, averaged over public experiments; at most 1,000 genes are listed

Genes ranked by mean peak score (149):
MTRNR2L1, ZNF595, FRG2C, DUX4, OPLAH, FZD5, SPATA9, RHOBTB3, FRG2, PRR36, NPAS4, TMEM164, MTRNR2L2, MSH3, DHFR, CDK19, AMD1, C3orf86P, FBXO11, NDUFAB1, AXDND1, ZNF367, GTPBP6, COL23A1, CFLAR,
CLPX, ATP5F1E, DHX40, LOC102724652, CRYAA, NAGLU, ZSCAN31, ZKSCAN3, TRAF6, RAG1, UBE3C, TSLIG1, RBBP4, UBE2F, ZBED1, DHRSX, UAP1L1, SAPCD2, YPEL3, TBX6, C10orf95, GOLGB1, GAGE7, GAGE6, GAGE5,
GAGE4, GAGE12I, GAGE12B, FDPS, USP17L21, USP17L20, USP17L12, USP17L11, POU6F1, UTP11, SAFB2, SAFB, GAGE12F, PLAAT4, STRIP1, GAGE2C, GAGE2B, GAGE2A, CALCOCO2, ANO10, ABHD5, ATG9B, ABCB8, ZNF331, SEC24C,
ERAP1, RNF187, SLC25A21, CXCL2, WDR74, MAP1LC3B, FBXO31, USP17L18, USP17L5, USP17L30, USP17L29, USP17L28, USP17L27, USP17L26, USP17L25, USP17L24, GFRA4, AIG1, USP17L22, STAP2, MPND, SQSTM1, SMCO1, KDM6A, OPRL1,
LKAAEAR1, SUMO3, HAP1, STK40, PCBP1, SLC7A5, TOP3B, LZTR1, CARD8, UBE2L3, MAP1LC3B2, NUDT19, HTR5A, UNK, TMED1, CANT1, H4C9, H2BC11, H2AC11, MRPL48, TYW2, SFT2D2, PYCR2, ZG16, RNF130,
NUP214, NUDT4, WTAP, SOD2, SUMO2, PTPN1, TNXB, C4B_2, C4B, NUPR1, SAE1, TRUB2, COQ4, STX4, IQSEC3, DGCR8, OR8G2P, VPS29, SNRPA, RAD9B, ACTMAP, HKDC1, BEST1, PHF19

Factor: TCF15 (transcription factor 15)
